microRNA set: GO0045670 regulation of osteoclast differentiation
Species: Rattus norvegicus
Database: miEAA, miRWalk GO mature

microRNAs (2):
- rno-miR-182
- rno-miR-96-5p
